microRNA set: ROBO2
Species: Homo sapiens
Database: miEAA, miRTarBase mature

microRNAs (8):
hsa-miR-145-5p hsa-miR-342-5p hsa-miR-4731-3p hsa-miR-4801 hsa-miR-514a-3p hsa-miR-514b-3p hsa-miR-6844 hsa-miR-8084
